protein localization to cell-cell junction
Gallus gallus, Gene Ontology annotations

A process in which a protein is transported to, or maintained, in a location within a cell-cell junction.

Identifier: GO:0150105
Parent terms: is a protein localization to cell junction
Child terms with annotated genes: protein localization to adherens junction (2); protein localization to bicellular tight junction (1)
Aspect: biological process
Evidence codes: IBA biological aspect of ancestor; IEA electronic annotation

Genes annotated directly (1):
- CGNL1 (cingulin like 1): involved in, IBA; IEA

Genes annotated directly: involved in, IEA (5):
- PAK2 (p21 (RAC1) activated kinase 2)
- HEPACAM (hepatic and glial cell adhesion molecule)
- DSP (desmoplakin)
- ARHGEF18 (Rho guanine nucleotide exchange factor 18)
- JAK1 (Janus kinase 1)

Genes annotated directly: involved in, IBA (5):
- LOC422295 (uncharacterized LOC422295)
- TJP1 (tight junction protein 1)
- TJP2 (tight junction protein 2)
- TJP3 (tight junction protein 3)
- VSIG10L (V-set and immunoglobulin domain containing 10 like)

Further genes annotated to more specific terms (3):
CDH5, MPP7, SCRIB
